PMC8965808-Table 2.xlsx-UP-Supplementary Table 2 Up-Regulated Genes Of HSPCs After Treatment With KG-1 derived-EVs
Homo sapiens, Enrichr library Rummagene signatures

Study: PMC8965808
Set type: gene sets mined from supplementary tables of open-access papers
Resource: https://rummagene.com/

Labelled up (614):
OGA, TNFAIP6, WDR11, NCOR2, MMADHC, EIF1, IFNAR1, SINHCAF, WDR26, SAMSN1, RIPOR1, RASAL3, MAP1LC3B2, TMEM120A, IFRD1, TNFRSF10D, FTH1, BCL3, CD69, MFAP4, MAP1LC3A, ABR, RAPGEF1, TAX1BP1, CAB39,
SLC50A1, ANPEP, PRNP, ZNF518B, POLB, MYO1G, NDRG1, HBP1, TLE4, SVIL, NFE2L1, SYTL3, LFNG, LMNA, CREBBP, OPTN, TNFRSF4, P2RX4, SPOCK1, PTAFR, GARRE1, HLA-DQA1, CCDC50, LRRC8B, AKAP13,
DYNLT1, TRAF1, YTHDC1, PELI1, NINJ1, NUB1, MARCKS, JUN, RALA, CAMK1D, QPCT, CD70, FAM107B, DENND5A, STAT2, ELF2, PPP1R18, RFTN1, TRIP4, FEZ2, RHOG, GPT2, DOCK10, ELK3, SSR3,
CREB1, RHBDD2, TNFRSF10C, ANTXR2, CARD11, FBXO11, LPXN, TMEM205, SLC27A2, EEF1A2, KAT2B, MAP2K3, TMEM35B, STC2, ARL6IP5, PTPRD, MTSS1, MVP, BCL2L13, ACVR1, BIRC2, PPFIA1, SLC1A4, RNF115, ANXA2P2,
TMEM131, IFIH1, LY6H, ADORA2A, FNDC3B, STARD10, DENND11, KDM5B, ZC3H12A, KYNU, ETS2, DSE, TNFSF10, ANXA3, APH1B, WNK1, HLX, MAFF, ITGA5, KBTBD2, MADD, PAFAH1B1, GPR137, GPSM3, TNIP1,
SAT1, UBL3, JDP2, TUBB2B, CLEC16A, DDIT4, RNF145, PPP1R2P1, CYP1B1, RASGRP1, PTPN9, DPP4, GPR137B, DUSP3, FOXO3, IL21R, ANKRD6, PHF11, STXBP3, SMOX, SQSTM1, PHF1, SEMA6B, TMEM114, TNFRSF10A,
NPHP3, EDEM1, RHOQ, ZSWIM4, FERMT2, PCMTD1, SERINC3, CD47, TSC22D2, ZNFX1, DNAJB2, IL18R1, ZBTB17, PIP4K2A, ANXA5, WASHC3, CD22, AGA, UBLCP1, HAS2, UNC119, ZNF189, EHD1, RASA1, CHMP4BP1,
ALPK2, MACROH2A2, LPP, RNF41, MKLN1, LAMA5, ELL2, ACSL4, TUBAL3, ZBTB5, PPFIBP1, TNFRSF10B, TENT2, PTK2, INO80D, MAL, WASF2, CYTIP, OTUD4, JUNB, SLC35D2, NSUN7, PPP1R2B, MAP3K1, RCOR3,
FHDC1, TP53INP1, CCL3L1, NFAT5, ZFC3H1, MAP3K8, FOXC2, APPBP2, KHNYN, RNF144A, MMP9, MXD1, CHIC2, FBRS, CHN2, MMD, H1-2, KLF13, CEBPB, RGS16, CSRNP1, RIGI, ZMAT3, TMEM91, SLC66A2,
PTPRN, CXCL1, STYXL1, NUMB, SPAG9, ANAPC16, LMBRD1, AARS1, CSNK2A2, TNFAIP8, PLAU, RBM5, NFKBIA, HUWE1, AKIRIN2, IDNK, TNIP2, FEZ1, IL2RA, SOD2, MAP1LC3B, CBLB, TAPBP, PKIA, SLC8A3,
RFX5, ALOX5AP, FAM24A, MTMR14, SIAH1, KIFAP3, CCL2, UPP1, NABP1, CDKN2D, LRP10, IER5, PMEPA1, ZBTB21, TSC22D1, CCL1, PLIN2, TMOD1, VWA5A, TCFL5, BTG1, KIF1A, TRAPPC6B, PTGS2, RGL1,
RAB3GAP1, PRR5L, IL6, WARS1, MARF1, RPS6KA2, CPXM1, MBNL2, DYNC1I2, ALOX5, NCS1, ATP6V1B2, RGS21, LAPTM5, RASSF5, ANKRD12, FAM24B, SLC43A2, OGT, RELB, SLC9A8, NCOA7, LAMP3, LRRC8D, ADGRE5,
BHLHE40, PLA2G4C, CLIP2, PLEKHA2, INTS6, ZFAND3, APBA3, IQGAP1, TMEM217B, GRINA, MYCBP2, GABARAPL3, SMAD6, CYP1A1, CCL3, CXCL2, PIP5K1C, PCED1B, GPBP1, PHGDH, VEZF1, P4HA2, IER3, YPEL5, NCOA1,
PPP1R2, SUSD1, FAM117A, PARP12, COQ10B, TP53BP2, MAFG, N4BP2L2, BASP1, IRF2BP2, SPPL2A, PROSER1, ELMO1, NR2C2, SLC7A5, ICAM1, NUDT14, IL1A, RAB21, ZC3H7A, BMF, NFE2L2, RAB5B, KLHL5, NET1,
SGPL1, CCL3L3, RNF103, CYTH4, BEX1, SHROOM2, DUSP22, PTGER4, NIBAN2, TYK2, CCL18, RARA, TGIF2, RBM33, SMAD3, CARS1, IRF7, BCOR, H2AC20, KDM6A, JAK2, PHF21A, SCYL3, MAP2K1, ARHGEF7,
ZNF274, RASSF2, WHR1, LACTB, TNFSF4, TM6SF1, ATP2C1, ETS1, BMPR2, CTSH, NFKB1, CSGALNACT2, CSF2, ACKR3, NFKBIZ, SWAP70, IL33R, STAT3, H1-0, SDCBP, TNFAIP3, DUSP5, JAML, GABARAPL1, GPRC5C,
COL7A1, LCAT, THBS1, PPP1R15A, B4GALT5, CD74, OSBPL8, RGS1, GRB10, GNA15, TANK, SMG1, ARRDC3, IL6ST, NCF4, IRF1, ANXA2, CXCL10, AKAP12, BORCS7, WDR48, MTHFD2, RASGRP3, ASNS, RDX,
ADGRE2, CCL5, PSEN2, PDE4B, BTG2, CALM1, TYMP, LRRFIP2, SPSB3, RHOU, SDC4, S100A11, MIIP, ITGAV, CEBPG, CXCR4, PDE4D, RALGAPA2, BRPF3, FNIP1, ANO9, KDM7A, ZFP36, CCL19, UBE2D3,
SYNJ2, UFM1, S1PR1, SMAP2, COL6A1, RAB2B, CEP135, MARCHF3, U2AF1L4, CCDC28A, CD83, ZNF385C, POC5, NRP1, SLC7A1, USP24, UBR4, ANKRD11, OPLAH, RAP1GAP, RBM39, ELF1, CKAP4, ST6GAL1, H1-10,
CMTM3, MTMR10, CXCL3, IRF9, R3HDM4, FMNL3, RNF14, SLC3A2, ULK1, DCTN2, STK24, PRRC2C, GHRL, YPEL2, EHBP1L1, TRIB2, CXCL13, CCNDBP1, TRIM8, ZMIZ1, LGALS1, UBXN1, CRLF2, TNFRSF9, JAZF1,
VASH1, FLOT1, IDS, ACVR1B, PRMT2, VPS37B, TPST1, KCNMB1, GATA2, SLC11A2, LRIG1, ZHX2, SLC25A24, FCGR2A, CCR7, SETBP1, TMBIM1, GBP5, RBMS1, AGAP3, TNFRSF18, KLF6, RIOK3, SLC7A2, VPS4B,
EMP3, WAC, CHM, VEGFA, FOXO1, PICALM, XRN1, PHYKPL, TJP2, IL10RA, GPR132, RUNX3, CRAMP1, RIPOR3, JARID2, PFKFB3, SYT11, DUSP10, SOCS2, PPP2R2A, PARP10, FYN, NCOA3, ADAM8, COPB1,
LYSMD2, HLA-DOA, CYTH1, NFKB2, PIK3CD, HERC1, CCSER2, HECTD4, TMUB2, BAZ2B, PLEKHM2, RAB33A, PLEKHA1, TNS3, SENP7, RAB5A, TSPAN31, TJAP1, C1QTNF1, RNF19B, TNRC6B, NLRP3, PIM1, ZSWIM8, TXNIP,
SLC38A2, BSDC1, TMEM51, RAB9A, SORT1, UBAP1, ATP6V0A1, INPPL1, YARS1, BEX2, PIM2, ZFHX3, HLA-DQA2, STX5, SS18, ZCWPW1, PSD2, TMEM243, TMEM217, IL1B, SEMA4A, CHMP4B, ATF3, ACSL1, NIBAN1,
PPP1R16B, IRX1, FOXO4, PMAIP1, SRC, RP9, GRIPAP1, EBF4, HOXB5, RNF38, VIM, IL4R, PARP14, SPACA6
